# carotid artery disease

Organism: Drosophila melanogaster
Source: Alliance of Genome Resources disease annotations
Evidence codes: IEA electronic annotation

Pathological conditions involving the CAROTID ARTERIES, including the common, internal, and external carotid arteries. ATHEROSCLEROSIS and TRAUMA are relatively frequent causes of carotid artery pathology.

Associated genes (75):
- Cbl (Cbl proto-oncogene): marker via orthology, IEA based on Cbl (Rno)
- Spn27A (Serpin 27A): implicated via orthology, IEA based on AGT (Hsa)
- InR (Insulin-like receptor): marker via orthology, IEA based on Igf1r (Rno)
- Spn53F (Serpin 53F): implicated via orthology, IEA based on AGT (Hsa)
- HDAC4 (Histone deacetylase 4): marker via orthology, IEA based on Hdac4 (Rno)
- Gbeta13F (G protein beta subunit 13F): implicated via orthology, IEA based on GNB3 (Hsa)
- Tsp29Fb (Tetraspanin 29Fb): marker via orthology, IEA based on CD63 (Hsa)
- Spn28F (Serpin 28F): implicated via orthology, IEA based on AGT (Hsa)
- Smox (Smad on X): marker via orthology, IEA based on Smad3 (Rno)
- robo3 (roundabout 3): marker via orthology, IEA based on Robo1 (Rno)
- CG6788 (uncharacterized protein): implicated via orthology, IEA based on FGB (Hsa)
- Tsp42Ed (Tetraspanin 42Ed): marker via orthology, IEA based on CD63 (Hsa)
- CycA (Cyclin A): marker via orthology, IEA based on Ccna2 (Rno)
- Tsp42Ee (Tetraspanin 42Ee): marker via orthology, IEA based on CD63 (Hsa)
- Ccn (Ccn): marker via orthology, IEA based on Ccn2 (Rno)
- Spps (Sp1-like factor for pairing sensitive-silencing): marker via orthology, IEA based on Sp1 (Rno)
- Tsp42Eb (Tetraspanin 42Eb): marker via orthology, IEA based on CD63 (Hsa)
- Mp20 (Muscle protein 20): marker via orthology, IEA based on Tagln (Rno)
- Ser (Serrate): marker via orthology, IEA based on Jag1 (Rno)
- Sod2 (Superoxide dismutase 2 (Mn)): implicated via orthology, IEA based on SOD2 (Hsa)
- Hsp60B (Heat shock protein 60B): marker via orthology, IEA based on HSPD1 (Hsa)
- ry (rosy): implicated via orthology, IEA based on XDH (Hsa)
- Ptp61F (Protein tyrosine phosphatase 61F): marker via orthology, IEA based on Ptpn1 (Rno) | implicated via orthology, IEA based on Ptpn1 (Rno)
- RanGAP (Ran GTPase activating protein): marker via orthology, IEA based on Rangap1 (Rno)
- CG5023 (uncharacterized protein): marker via orthology, IEA based on Tagln (Rno)
- babo (baboon): marker via orthology, IEA based on Tgfbr1 (Rno)
- CG13748 (uncharacterized protein): marker via orthology, IEA based on Tfpi2 (Rno)
- nec (necrotic): implicated via orthology, IEA based on AGT (Hsa)
- Fur2 (Furin 2): marker via orthology, IEA based on Pcsk5 (Rno)
- Tsp29Fa (Tetraspanin 29Fa): marker via orthology, IEA based on CD63 (Hsa)
- Spn88Eb (Serpin 88Eb): implicated via orthology, IEA based on AGT (Hsa)
- Spn28Da (Serpin 28Da): implicated via orthology, IEA based on AGT (Hsa)
- mys (myospheroid): marker via orthology, IEA based on Itgb3 (Rno)
- Tsp42Ea (Tetraspanin 42Ea): marker via orthology, IEA based on CD63 (Hsa)
- zip (zipper): marker via orthology, IEA based on Myh9 (Rno)
- Nos (Nitric oxide synthase): marker via orthology, IEA based on Nos3 (Rno)
- CG9593 (uncharacterized protein): implicated via orthology, IEA based on FGB (Hsa)
- Tehao (tehao): implicated via orthology, IEA based on TLR4 (Hsa)
- Ask1 (Apoptotic signal-regulating kinase 1): marker via orthology, IEA based on Map3k5 (Rno)
- Spn47C (Serpin 47C): implicated via orthology, IEA based on AGT (Hsa)
- Myc (Myc): marker via orthology, IEA based on Myc (Rno)
- foxo (forkhead box, sub-group O): marker via orthology, IEA based on Foxo3 (Rno)
- Spn42Dd (Serpin 42Dd): implicated via orthology, IEA based on AGT (Hsa)
- SREBP (Sterol regulatory element binding protein): implicated via orthology, IEA based on SREBF2 (Hsa)
- Spn38F (Serpin 38F): implicated via orthology, IEA based on AGT (Hsa)
- Spn28B (Serpin 28B): implicated via orthology, IEA based on AGT (Hsa)
- trol (terribly reduced optic lobes): marker via orthology, IEA based on HSPG2 (Hsa)
- csw (corkscrew): marker via orthology, IEA based on Ptpn11 (Rno)
- Tsp47F (Tetraspanin 47F): marker via orthology, IEA based on CD63 (Hsa)
- Hsp60D (Heat shock protein 60D): marker via orthology, IEA based on HSPD1 (Hsa)
- Spn31A (Serpin 31A): implicated via orthology, IEA based on AGT (Hsa)
- sli (slit): marker via orthology, IEA based on Slit2 (Rno)
- CtsL3 (Cathepsin L3): marker via orthology, IEA based on CTSS (Hsa)
- if (inflated): marker via orthology, IEA based on Itgav (Rno)
- Spn55B (Serpin 55B): implicated via orthology, IEA based on AGT (Hsa)
- CtsL2 (Cathepsin L2): marker via orthology, IEA based on CTSS (Hsa)
- mfas (midline fasciclin): marker via orthology, IEA based on Postn (Rno)
- N (Notch): marker via orthology, IEA based on Notch1 (Rno), Notch2 (Rno), Notch3 (Rno)
- Hsp60A (Heat shock protein 60A): marker via orthology, IEA based on HSPD1 (Hsa)
- sax (saxophone): marker via orthology, IEA based on Acvr1 (Rno)
- CG30160 (uncharacterized protein): marker via orthology, IEA based on CD63 (Hsa)
- CG43366 (uncharacterized protein): implicated via orthology, IEA based on SERPINF1 (Hsa)
- Spn88Ea (Serpin 88Ea): implicated via orthology, IEA based on AGT (Hsa)
- Spn28Db (Serpin 28Db): implicated via orthology, IEA based on AGT (Hsa)
- Tl (Toll): implicated via orthology, IEA based on TLR4 (Hsa)
- Hey (Hairy/E(spl)-related with YRPW motif): marker via orthology, IEA based on Hey1 (Rno), Hey2 (Rno), Heyl (Rno)
- Tsp39D (Tetraspanin 39D): marker via orthology, IEA based on CD63 (Hsa)
- Parp1 (Poly-(ADP-ribose) polymerase 1): marker via orthology, IEA based on Parp1 (Rno)
- Spn43Aa (Serpin 43Aa): implicated via orthology, IEA based on AGT (Hsa)
- srl (spargel): implicated via orthology, IEA based on Ppargc1a (Rno)
- Spn85F (Serpin 85F): implicated via orthology, IEA based on SERPINF1 (Hsa)
- robo1 (roundabout 1): marker via orthology, IEA based on Robo1 (Rno)
- Spn28Dc (Serpin 28Dc): marker via orthology, IEA based on Serpine1 (Rno)
- Chd64 (Chd64): marker via orthology, IEA based on Tagln (Rno)
- Hsp60C (Heat shock protein 60C): marker via orthology, IEA based on HSPD1 (Hsa)

Further genes annotated to more specific terms (20):
Act57B, CG32264, EcR, Marf, Tollo, Toll-9, Act88F, fzo, Act42A, CG7560, knk, subdued, Act87E, Act79B, Act5C, Timp, CG10353, Arp53D, Gycalpha99B, CG34355

Identifier: DOID:3407
Synonyms: Carotid Arterial Disease; Carotid Arterial Diseases; carotid artery diseases; Carotid Artery Disorder; Carotid Artery Disorders; Carotid Atherosclerotic Disease
Parent terms: is a artery disease; is a cerebrovascular disease
Child terms with annotated genes: carotid stenosis (8); Moyamoya disease (13); carotid artery thrombosis (2)
